# PLAU

Organism: Homo sapiens
Source: miEAA, NPInter mature

microRNAs (7):
hsa-miR-1255a, hsa-miR-212-3p, hsa-miR-185-3p, hsa-miR-376a-5p, hsa-miR-132-3p, hsa-miR-3151-5p, hsa-miR-34a-3p
